IRF9 (interferon regulatory factor 9)
Homo sapiens, ChEA3 tissue library, cervix

Content: genes co-expressed with the factor in samples of this tissue

Co-expressed genes (300):
APOL1, SP100, ELF1, STK17B, CLDND1, OAS2, TNFSF10, UBE2L6, DDX60L, PARP9, CEACAM1, ABI1, SAMHD1, GBP3, MX2, MORC3, PLSCR1, SAMD9L, DNAJB6, HLA-B, GLUL, PPP1R15A, TNFAIP3, HERC6, MX1,
MB21D2, LAMP3, THEMIS2, PFKFB3, RAC2, KLF6, RAP2B, NUMB, NFKBIA, MAFB, CXCL2, HBEGF, PELI1, CXCL3, CAPZA2, TRAF1, NEDD4L, CYTH4, PLEKHO2, IL7R, CD74, DEF6, IFIH1, TLE4, MAP3K7CL,
CHMP5, SYK, TNIP2, YPEL5, STAT1, FRMD4B, TMCC3, PRRG4, DSE, INAVA, N4BP1, BIRC3, NAMPT, SUSD6, G0S2, MXD1, DAPP1, CMPK2, GPR132, HECA, CD274, TBC1D23, MAST4, GNA15, DUSP10,
PARP11, SH2B3, RNF19B, CTSH, ZNF93, CORO1A, ATP6V1G1, GLTP, RAB8B, SLC15A3, BCL11A, UBE2W, MYEF2, STX7, RGS12, MYL12A, SQOR, WBP4, IFIT3, ARFGAP3, DOCK2, DHRS3, IL10RA, SIRPA, MRPS33,
CYLD, DUSP6, TRIM22, APOBEC3G, ELOVL7, PSMA6, KCNJ15, DYNLT1, TNFRSF1B, SNAP23, RUBCN, CSTA, MAP3K13, IFI44, ZFP36, ATP6V1D, RP2, INHBA, RNF144B, DTX3L, RNF13, PTGS2, CMTM6, GBP2, PMAIP1,
TMEM50B, IFNGR1, FBXL5, CXCL8, STX12, RASAL3, TMEM154, NCF2, ARSK, CDC26, FBXO6, TRANK1, NIPSNAP3A, GVINP1, GM2A, FCGRT, ABRACL, APOL3, SERPINA1, SUMO1, AMPD3, IFIT2, MYL12B, STAM2, CASP1,
ITGAX, FNIP2, RIN3, RAB21, ARPC3, ADAM8, PNPLA8, ULBP2, SIDT1, LAMTOR3, PHF11, SENP7, TANK, PPP2R3C, PIK3AP1, C1QB, BCAP29, SNRPB2, SYTL1, TRPM4, PPIL4, APOL2, NMI, PECAM1, RIT1,
LACC1, CXCL11, TMC8, VPS4B, NOD2, TTC39B, CSF3, H3-3B, ARHGAP25, OSTF1, STAP2, RCBTB2, CHRNB1, NFKB1, CD40, CCDC69, CA2, GPBP1, ARHGAP9, IL1A, SERPINB9, SDCBP, HLA-E, ETS1, MYD88,
ARLN, BLZF1, SORL1, PLAUR, TMEM50A, TLR2, CNIH4, LMBRD1, SLC31A2, DDX60, ETV6, PTX3, NRBF2, ARPC5, ANKRD22, PSME2, ZNF516, MAPK13, BACH1, DENND2C, C9orf72, GBP1, SLA, IL1B, LAMP2,
SEC62, SHOC2, POMP, IFI44L, SDHD, OSER1, MAEA, PLEKHB2, SGK3, KIAA0513, RASSF5, DHRS7, TREM1, STEAP2, MR1, CTC-539A10.7, ELOC, SNX6, IFI16, PTAFR, INTS6L, PTPRC, CX3CL1, C1QA, GPX2,
IL2RG, EPSTI1, STARD3NL, APOL6, IFNB1, DHX58, CHMP2B, C4orf33, SEMA4A, CD53, HAVCR2, CYTIP, LPXN, NPL, TDRD7, GBP4, NOCT, STK10, TUT7, GTF2B, RASSF2, DHRS9, DCUN1D1, SMIM3, MYL6,
GNG10, AL592183.1, SNAPC1, UBE2N, HPSE, ARHGDIB, B3GNT8, TMEM40, ATG3, CD48, LY96, IFNAR1, AHDC1, PLEKHF2, TPMT, ITGB2, EAPP, BTBD10, SDS, SKAP2, PARVG, QTMAN, ZNF708, CLEC4E, CYRIA
